Organism: Homo sapiens
Source: miEAA, NPInter mature

microRNAs (6):
- hsa-miR-429
- hsa-miR-200b-5p
- hsa-miR-455-3p
- hsa-miR-186-3p
- hsa-miR-200c-3p
- hsa-miR-184

microRNA set: NONHSAG043780
